Organism: Homo sapiens
Source: ChEA3 tissue library, other lower GI
Content: genes co-expressed with the factor in samples of this tissue

Co-expressed genes (300):
FGF18, ZNF382, SLC48A1, SLC35E3, NETO2, PHACTR4, AFG2A, ZNF26, SOD2P1, TNS4, RNFT2, GOSR1, CEP104, PCNX2, SLC14A2, MRPL49P2, RP4-775C13.3, RP11-447G11.1, AP000705.6, RP11-554D14.3, RP11-321E2.8, OR2T2, ZNF8, BCRP9, CDH6,
MTO1, RP11-366M4.19, KRTAP19-7, PRPF19P1, RARRES2P8, RP11-478L17.1, SSU72L1, RP11-25D10.2, PRAMEF27, PRAMEF5, LGALS14, TBX20, CARS1P2, OR7E19P, RP11-322L17.1, MBD3L3, TRBV5-7, RP11-321E2.13, GTF3AP2, RP11-548B3.3, PARD6B, ZNF793, PNPT1, UPK3B, AC093698.4,
MEMO1, CLDN16, CT47A7, WFDC9, MRPL45P1, RP11-432M8.11, SSU72L4, SUMO2P1, RP11-12D5.3, S100A10, RP11-688H10.1, CTC-459F4.7, ZBTB8B, RP11-432M8.17, FKBP1AP2, TRAPPC2, GYG1P2, RP11-432M8.9, TRIM49D1, GNG5B, RP11-432M8.8, CTD-2127O16.2, ZNF774, SSX1, PRAMEF2,
LEUTX, RP11-698E18.1, MARK2P5, NDUFB4P9, TRIM49C, GJA8, LRRN4, MAGEC2, FLG, OR2T3, IGFL1, EYA4, RP11-702C7.2, FSCB, CTD-2535P7.2, PRAMEF4, RP11-1079J22.1, RP11-1324A7.2, RP11-476J6.1, AKAP8P1, RP11-167P23.4, SOSTDC1, TRIM49, RP11-9G10.1, MRGPRX1,
TRBV17, CRIPTOP7, RP4-789D17.4, OR5AW1P, MAGEC1, HOXC13, AC000362.1, TRIM53BP, AC009237.17, AC009238.7, TRIM53CP, HIGD1AP15, KRT80, MBD3L2, RP11-554D14.5, RP11-286B5.1, TRIM53AP, SMARCC1, ZNF383, PDSS1P2, MBD3L4, RP11-811I15.1, KRT75, RP4-663N10.2, FOXR2,
RP1-253B10.1, AC002075.3, C5AR2, TRIM43, TRBV7-4, KRT6A, RP11-419C19.1, PRAMEF34P, RP11-548K12.10, UBTFL3, OR13K1P, NKX2-4, RP11-547M24.1, RFC1, TRIM51BP, CTB-161J7.2, PRAMEF12, RP11-529A4.4, EPHA7, OR10A3, SNRPD2P2, USP8, IGFL1P1, OR2T11, NOL9,
EXPH5, C2CD3, MTND2P23, RP11-554D14.4, GMEB1, VASH2, SSX2, DSC1, MAGEA11, CTC-432M15.3, RP11-415I12.2, RP11-134E15.1, AC009237.16, GDPGP1, AC005758.1, LONRF2P1, RP11-69L16.6, H2BW1, RP11-548K12.4, METTL2B, MTRNR2L10, ORC6, SPOCK2, OR51M1, UPF2,
TIMM50, YIPF4, TRBV7-7, GARRE1, MYL7, CNR2, SSU72L6, HMGN1P17, MAGEA12, ATXN2, TRBV12-2, TRBV5-8, GRIN2B, GIGYF2, LARP1B, P2RX5-TAX1BP3, AC021876.4, ZNF556, METTL21A, AMBN, PRRC2C, FAT2, AC006262.11, AC104389.32, TRBV12-1,
H2AC9P, AC009238.8, SCGB1C2, OR2T34, VN1R28P, C17orf75, ZNF567, ST13P14, MTRNR2L6, RP11-807H22.6, ZNF619P1, LRRFIP1, SYAP1, HMGN3P1, RASEF, C3orf62, RP11-124D2.7, RSPH3, SGO2, SLC6A15, CLIP1, TMEM192, HSPA4L, RP11-307A17.2, AGO3,
GRID2, RP11-536C10.26, ZFP82, MPV17L, FRMPD1, RP11-560I19.2, SLAMF6, LL0XNC01-138C3.2, PDCL2, CD200, RASGRP4, PRAMEF8, ZPR1, KLK5, PPP4R3C, RAD51D, SBK2, FAM221A, RP11-123C21.1, TAF9P3, ELOCP33, RP11-111M22.2, TATDN2P2, CPA4, ZNF283,
CCR4, TRIM72, ZNF713, C15orf40, OR51B8P, ATP6V0A2, RP1-179P9.3, PLK2, SDCCAG8, KLK10, DFFA, TENT5D, KCNJ14, HRK, AAK1, EXOSC6, YPEL1, CRPPA, OR2G6, E2F3P2, FBXL20, POLN, WNT10A, SHISA9, OR11N1P,
HMGA1P7, MMACHC, RP11-735A19.2, SLC35E1, RPP14, GEMIN6, AP003068.18, ZNF844, AC073065.3, ABLIM1, PGBD4, AC254944.1, PRDM13, LAMP3, RP11-188I24.1, DSC3, GPATCH1, ZBTB25, MCF2L2, ZNF101, WDR31, CLDN1, ZNF791, AC025335.1, NDST3

Transcription factor: ZNF850 (zinc finger protein 850)
